# Ehlers-Danlos syndrome kyphoscoliotic type 2

Organism: Danio rerio
Source: Alliance of Genome Resources disease annotations
Evidence codes: IEA electronic annotation

An Ehlers-Danlos syndrome that is characterized by severe muscle hypotonia at birth, progressive scoliosis, joint hypermobility, hyperelastic skin, myopathy, sensorineural hearing impairment, and normal pyridinoline excretion in urine and that has material basis in homozygous or compound heterozygous mutation in the FKBP14 gene on chromosome 7p15.

Associated genes (1):
- fkbp14 (FKBP prolyl isomerase 14): implicated via orthology, IEA based on FKBP14 (Hsa)

Identifier: DOID:0080735
Synonyms: EDSKMH; EDSKSCL2; Ehlers-Danlos syndrome with progressive kyphoscoliosis, myopathy, and hearing loss
Parent terms: is a autosomal recessive disease; is a muscular disease; is a Ehlers-Danlos syndrome; is a Hearing Loss; is a Kyphoscoliosis
